Compound: SPIRAMIDE
Species: Homo sapiens
Database: Probes & Drugs

Targets (33):
- DRD2 (dopamine receptor D2): biochemical pActivity 8.27
- ADRA1A (adrenoceptor alpha 1A): biochemical pActivity 6.39
- ADRA2C (adrenoceptor alpha 2C): biochemical pActivity 6.12
- ADRA1D (adrenoceptor alpha 1D): biochemical pActivity 6.42
- HTR6 (5-hydroxytryptamine receptor 6): biochemical pActivity 6.39
- OPRM1 (opioid receptor mu 1): biochemical pActivity 6.81
- SIGMAR1 (sigma receptor chaperone 1): biochemical pActivity 6.39
- GPR183 (G protein-coupled receptor 183): cellular pActivity 5.32
- HTR2A (5-hydroxytryptamine receptor 2A): biochemical pActivity 8.7
- HTR1D (5-hydroxytryptamine receptor 1D): biochemical pActivity 5.89
- ADRA2A (adrenoceptor alpha 2A): biochemical pActivity 5.64
- OPRK1 (opioid receptor kappa 1): biochemical pActivity 6.04
- HTR7 (5-hydroxytryptamine receptor 7): biochemical pActivity 6.47
- CYP1A2 (cytochrome P450 family 1 subfamily A member 2): biochemical pActivity 4.4
- CYP2D6 (cytochrome P450 family 2 subfamily D member 6 (gene/pseudogene)): biochemical pActivity 6.8
- SLC6A3 (solute carrier family 6 member 3): biochemical pActivity 5.56
- ADRA1B (adrenoceptor alpha 1B): biochemical pActivity 6.53
- HRH1 (histamine receptor H1): biochemical pActivity 6.51
- ADRB2 (adrenoceptor beta 2): cellular pActivity 5.52
- HTR2B (5-hydroxytryptamine receptor 2B): antagonist; biochemical pActivity 6.0
- TMEM97 (transmembrane protein 97): biochemical pActivity 6.05
- MAPT (microtubule associated protein tau): biochemical pActivity 5.3
- ADRA2B (adrenoceptor alpha 2B): biochemical pActivity 6.53
- ADRB1 (adrenoceptor beta 1): biochemical pActivity 5.5
- DRD3 (dopamine receptor D3): biochemical pActivity 7.49
- DRD4 (dopamine receptor D4): biochemical pActivity 8.33
- DRD1 (dopamine receptor D1): biochemical pActivity 5.6
- HTR2C (5-hydroxytryptamine receptor 2C): antagonist; biochemical pActivity 5.8
- HTR1A (5-hydroxytryptamine receptor 1A): biochemical pActivity 6.41
- NR1I2 (nuclear receptor subfamily 1 group I member 2): biochemical pActivity 4.5
- SLC6A4 (solute carrier family 6 member 4): biochemical pActivity 6.68
- LEF: biochemical pActivity 5.1
- CHRM5 (cholinergic receptor muscarinic 5): biochemical pActivity 5.88
